Organism: Xenopus tropicalis
Source: Gene Ontology annotations
Aspect: cellular component
Evidence codes: IBA biological aspect of ancestor; IEA electronic annotation

Genes annotated directly: located in, IEA (20):
- myh13 (myosin, heavy chain 13, skeletal muscle)
- plec (plectin)
- myh15 (myosin heavy chain 15)
- LOC100495212 (myosin-4-like)
- LOC100495968 (myosin-4)
- myh2 (myosin, heavy chain 2, skeletal muscle, adult)
- vcl (vinculin)
- myh3 (myosin, heavy chain 3, skeletal muscle, embryonic)
- itgb1 (integrin subunit beta 1)
- myh7l (myosin, heavy chain 7, cardiac muscle, beta)
- LOC100495802 (myosin-4-like)
- myh7b (myosin, heavy chain 7B, cardiac muscle, beta)
- lmod1 (leiomodin 1)
- myh4 (myosin, heavy chain 4, skeletal muscle)
- LOC101730386 (myosin-4-like)
- myh8 (myosin, heavy chain 8, skeletal muscle, perinatal)
- myh4l (myosin heavy chain 4 like)
- LOC100495065 (myosin-3)
- LOC100493121 (myosin-4)
- dctn4 (dynactin subunit 4)

Genes annotated directly: is active in, IBA (5):
myl9, twf2, twf1, myl7, myl2

Further genes annotated to more specific terms (97):
- mybpc1 (myosin binding protein C1)
- tnni3 (troponin I3, cardiac type)
- pdlim4 (PDZ and LIM domain 4)
- pdlim1 (PDZ and LIM domain 1)
- tnnc1 (troponin C1, slow skeletal and cardiac type)
- trim63 (tripartite motif containing 63)
- myoz3 (myozenin 3)
- tnni1 (troponin I1, slow skeletal type)
- nrap (nebulin related anchoring protein)
- mtmr12 (myotubularin related protein 12)
- arhgef25 (Rho guanine nucleotide exchange factor 25)
- myom1 (myomesin 1)
- mybpc3 (myosin binding protein C3)
- pdlim3 (PDZ and LIM domain 3)
- sptbn1 (spectrin, beta, non-erythrocytic 1)
- speg (striated muscle enriched protein kinase)
- nebl (nebulette)
- fhl3 (four and a half LIM domains 3)
- XB5889096 (myosin-binding protein C, fast-type-like)
- klhl41 (kelch like family member 41)
- actn4 (actinin alpha 4)
- mybpc2 (myosin binding protein C2)
- klhl40 (kelch like family member 40)
- polr2m (RNA polymerase II subunit M)
- myom2 (myomesin 2)
- lmod2 (leiomodin 2)
- fhl2 (four and a half LIM domains 2)
- LOC100485637 (myosin-7)
- actn2 (actinin alpha 2)
- nbr1 (neighbor of BRCA1 gene 1)
- palld (palladin, cytoskeletal associated protein)
- unc45b (unc-45 myosin chaperone B)
- ldb3 (LIM domain binding 3)
- synpo (synaptopodin)
- myl3 (myosin light chain 3)
- csrp1 (cysteine and glycine rich protein 1)
- nexn (nexilin F-actin binding protein)
- actn1 (actinin alpha 1)
- myoz2 (myozenin 2)
- tcap (titin-cap)
- synm (synemin)
- snx25 (sorting nexin 25)
- ttn (titin)
- synpo2 (synaptopodin 2)
- syne1 (spectrin repeat containing, nuclear envelope 1)
- tnni1.2 (troponin I type 1 (skeletal, slow), gene 2)
- acta1 (actin, alpha 1, skeletal muscle)
- obscn (obscurin, cytoskeletal calmodulin and titin-interacting RhoGEF)
- stub1 (STIP1 homology and U-box containing protein 1, E3 ubiquitin protein ligase)
- tnnt2 (troponin T2, cardiac type)
- pdlim5 (PDZ and LIM domain 5)
- cavin4 (caveolae associated protein 4)
- LOC100144954 (uncharacterized LOC100144954)
- myh6 (myosin, heavy chain 6, cardiac muscle, alpha)
- myl4 (myosin light chain 4)
- myom3 (myomesin 3)
- ankrd2 (ankyrin repeat domain 2 (stretch responsive muscle))
- tnni2 (troponin I2, fast skeletal type)
- mybph (myosin binding protein H)
- actc1 (actin, alpha, cardiac muscle 1)
- casq1 (calsequestrin 1)
- tmod3 (tropomodulin 3)
- abra (actin binding Rho activating protein)
- lrrc39 (leucine rich repeat containing 39)
- des (desmin, gene 1)
- sqstm1 (sequestosome 1)
- csrp3 (cysteine and glycine rich protein 3)
- ilk (integrin linked kinase)
- LOC116407984 (actin-binding Rho-activating protein-like)
- fhl5 (four and a half LIM domains 5)
- kcnn2 (potassium channel, calcium activated intermediate/small conductance subfamily N alpha, member 2)
- ppp1r12a (protein phosphatase 1 regulatory subunit 12A)
- casq2 (calsequestrin 2)
- kcnn3 (potassium calcium-activated channel subfamily N member 3)
- tmod2 (tropomodulin 2)
- tnnt1 (troponin T1, slow skeletal type)
- parva (parvin alpha)
- myoz1 (myozenin 1)
- c7h10orf71 (chromosome 7 C10orf71 homolog)
- parvb (parvin beta)
- csrp2 (cysteine and glycine rich protein 2)
- mtm1 (myotubularin 1)
- lmod3 (leiomodin 3)
- tnnt3 (troponin T3, fast skeletal type)
- mtmr1 (myotubularin related protein 1)
- actn3 (actinin alpha 3)
- mypn (myopalladin)
- synpo2l (synaptopodin 2-like)
- mtmr2 (myotubularin related protein 2)
- rtn2 (reticulon 2)
- smpx (small muscle protein X-linked)
- neb (nebulin)
- fbp2 (fructose-bisphosphatase 2)
- kcnn1 (potassium channel, calcium activated intermediate/small conductance subfamily N alpha, member 1)
- dst (dystonin)
- frg1 (FSHD region gene 1)
- smn1 (survival of motor neuron 1)

GO term: myofibril
The contractile element of skeletal and cardiac muscle; a long, highly organized bundle of actin, myosin, and other proteins that contracts by a sliding filament mechanism.
Identifier: GO:0030016
Parent terms: is a contractile muscle fiber
Child terms with annotated genes: sarcomere (97); myofilament (14); costamere (2)
